Organism: Canis lupus familiaris
Source: Gene Ontology annotations
Aspect: biological process
Evidence codes: IEA electronic annotation

Genes annotated directly (1):
- NCOA1 (nuclear receptor coactivator 1): involved in, IEA

GO term: positive regulation of transcription from RNA polymerase II promoter by galactose
Any process involving galactose that activates or increases the rate of transcription from an RNA polymerase II promoter.
Identifier: GO:0000435
Synonyms: up regulation of transcription from RNA polymerase II promoter by galactose; up-regulation of transcription from RNA polymerase II promoter by galactose; upregulation of transcription from RNA polymerase II promoter by galactose
Parent terms: is a positive regulation of transcription by galactose; is a regulation of transcription from RNA polymerase II promoter by galactose; is a carbon catabolite activation of transcription from RNA polymerase II promoter
